Organism: Bos taurus
Source: Gene Ontology annotations
Aspect: biological process
Evidence codes: IBA biological aspect of ancestor

Genes annotated directly: involved in, IBA (6):
- TBL3 (transducin beta like 3)
- ABT1 (activator of basal transcription 1)
- PDCD11 (programmed cell death 11)
- UTP23 (UTP23 small subunit processome component)
- UTP20 (UTP20 small subunit processome component)
- RCL1 (RNA terminal phosphate cyclase like 1)

GO term: endonucleolytic cleavage in 5'-ETS of tricistronic rRNA transcript (SSU-rRNA, 5.8S rRNA, LSU-rRNA)
Endonucleolytic cleavage within the 5'-External Transcribed Spacer (ETS) of a tricistronic rRNA transcript that contains the Small Subunit (SSU) rRNA, the 5.8S rRNA, and the Large Subunit (LSU) rRNA in that order from 5' to 3' along the primary transcript. Endonucleolytic cleavage within the 5'-ETS of the pre-RNA is conserved as one of the early steps of rRNA processing in all eukaryotes, but the specific position of cleavage is variable.
Identifier: GO:0000480
Parent terms: is a endonucleolytic cleavage of tricistronic rRNA transcript (SSU-rRNA, 5.8S rRNA, LSU-rRNA); part of maturation of SSU-rRNA from tricistronic rRNA transcript (SSU-rRNA, 5.8S rRNA, LSU-rRNA)
